TG(24:1(15Z)/22:1(13Z)/20:4(5Z,8Z,11Z,14Z))
Homo sapiens, Harmonizome dataset HMDB Metabolites of Enzymes

Link: http://www.hmdb.ca/metabolites/HMDB52130
Set type: metabolite
Association: protein-metabolite associations by manual literature curation
Measurement: association by literature curation

Genes (34):
MOGAT3, PLB1, MGLL, DGAT2, DGAT1, LIPF, P4HB, CPT1B, APOE, LIPG, APOB, MOGAT1, LIPA, CETP, LPL, APOA1, MTTP, MOGAT2, CD36, PNPLA4, CES1, LIPE, CPT1A, CEL, SLC27A1,
CPT2, PNLIPRP2, PNLIPRP1, APOC3, LIPC, APOA4, APOA5, PNLIP, PNPLA3
